Cell type: Epithelial cells, Prostate
Species: Homo sapiens
Database: singleCellBase
Subtypes: CD26+ luminal epithelia
Papers: Genomic analysis of benign prostatic hyperplasia implicates cellular re-landscaping in disease pathogenesis | Single-cell RNA-Seq analysis identifies a putative epithelial stem cell population in Human primary prostate cells in monolayer and organoid culture conditions | A Cellular Anatomy of the Normal Adult Human Prostate and Prostatic Urethra
Tissue: Prostate

Markers, PMID 31094703 (1):
- KRT18 (keratin 18)

Markers, PMID 31317052 (4):
TP63, KRT18, KRT5, KRT8

Markers, PMID 30566875 (10):
- ACP3 (acid phosphatase 3)
- CD38 (CD38 molecule)
- CDH1 (cadherin 1)
- DPP4 (dipeptidyl peptidase 4)
- EPCAM (epithelial cell adhesion molecule)
- GP2 (glycoprotein 2)
- KLK3 (kallikrein related peptidase 3)
- MSMB (microseminoprotein beta)
- NEFH (neurofilament heavy chain)
- NPY (neuropeptide Y)
